# cytoskeleton

Organism: Homo sapiens
Source: Harmonizome dataset GO Cellular Component Annotations 2023
Set type: cellular component
Association: gene-cellular component associations from curated gene annotations
Measurement: association by literature curation

Any of the various filamentous elements that form the internal framework of cells, and typically remain after treatment of the cells with mild detergent to remove membrane constituents and soluble components of the cytoplasm. The term embraces intermediate filaments, microfilaments, microtubules, the microtrabecular lattice, and other structures characterized by a polymeric filamentous nature and long-range order within the cell. The various elements of the cytoskeleton not only serve in the maintenance of cellular shape but also have roles in other cellular functions, including cellular movement, cell division, endocytosis, and movement of organelles. (Gene Ontology, GO_0005856)

Genes (600):
AAMP, ABL1, ABL2, ABLIM1, ABLIM2, ABLIM3, ABRA, ACACA, ACTA1, ACTB, ACTG1, ACTL7B, ACTN2, ACTN4, ACTR1A, ACTR1B, ACTR2, ACTR3, ADAM17, ADCY10, ADCY8, ADD1, ADD2, ADD3, AFAP1,
AGBL5, AHNAK, AIF1L, AKAP13, AKAP4, AKAP9, AKT1, ALDOA, ALDOC, ALOX15B, AMBRA1, AMPH, ANAPC7, ANG, ANK1, ANK3, ANKRD23, ANLN, APBB3, APC2, APEX1, ARHGAP21, ARHGAP32, ARHGAP33, ARHGAP6,
ARHGDIA, ARHGDIB, ARHGEF2, ARL2, ARL3, ARL6, ARPC1A, ARPC1B, ARPC2, ARPC3, ARPC5, ARSJ, ATP12A, ATXN7, AURKA, AURKB, AUTS2, AVIL, AXL, BAIAP2, BAIAP2L1, BARX2, BASP1, BCAS3, BICD1,
BIN1, BIRC5, BMERB1, BPIFB4, C10orf90, CALD1, CAPG, CAPZA1, CAPZA2, CAPZB, CARMIL2, CASK, CASP8, CATIP, CCDC110, CCDC146, CCNA1, CCNB2, CCSER2, CCT3, CCT8, CD274, CD2AP, CDC42BPA, CDC42BPB,
CDC42BPG, CDC42EP2, CDC42EP3, CDC42EP4, CDCA8, CDH1, CDH26, CDK16, CDK5RAP2, CENPE, CENPQ, CENPV, CEP295, CFAP276, CFAP58, CFL1, CFL2, CHP1, CIMAP1A, CIMAP1B, CIMAP1C, CIMAP1D, CKAP2, CKAP2L, CKAP5,
CLIC4, CLIC5, CLIP1, CLK3, CLU, CMAHP, CNN1, CNN2, CNN3, CNR1, CORIN, CORO1C, CORO2B, CR1, CROCC, CTNS, CTTN, CTTNBP2NL, CXCR2, DAPK1, DBN1, DBT, DCDC2, DCTN1, DCX,
DDR2, DDX20, DDX60, DENND2A, DES, DGKH, DGKQ, DHX9, DISC1, DLG4, DMTN, DNAI1, DNAJA1, DRC9, DST, DSTN, DTNA, DTNBP1, DYNLL1, DYNLL2, DYRK1A, DYRK2, DYRK3, DYRK4, EDA,
EFR3B, EHD2, EML1, EML3, EML4, ENKD1, EPB41, EPB41L1, EPB41L2, EPB41L3, EPB41L4A, EPB41L4B, EPB41L5, EPB42, EPHA3, EPPK1, ESRRA, EVPL, EXD2, EZR, FAM107A, FAM161B, FER, FES, FGR,
FHOD1, FHOD3, FILIP1, FLII, FLNA, FLNB, FLT1, FMN2, FOXA3, FOXM1, FRMD3, FRMD5, FSCN1, FSCN2, FSCN3, FYB1, GABRG3, GAPDH, GAS2L3, GBP1, GFAP, GFRAL, GSN, GTF2F2, GTSE1,
GYPC, GYS2, H1-0, HAX1, HINT1, HIP1, HMMR, HNRNPC, HOXA13, HOXC8, HSDL1, HSPB1, HTRA2, HYPK, IFIT5, IFT43, IGF2BP2, ILF3, INCENP, ING4, INTS6, IQCB1, IQGAP1, IQGAP2, ITGB1BP1,
ITPKA, ITPKB, JUP, KALRN, KANK1, KANK3, KANK4, KANSL2, KATNA1, KATNAL1, KATNAL2, KATNB1, KATNBL1, KIF18A, KIF2B, KIF2C, KIF3A, KIF3B, KIFAP3, KIFC3, KLF4, KLHL14, KLHL17, KLHL2, KLHL20,
KLHL22, KLHL27, KLHL4, KLHL41, KNTC1, KRT1, KRT13, KRT16, KRT17, KRT20, KRT36, KRT4, KRT7, KRT77, KRT8, KRT80, LAD1, LCP1, LDB3, LIMA1, LIMD2, LLGL1, LRPPRC, LRRC10, LRRC25,
LRRC27, LRRFIP1, LSP1, LYST, MACF1, MAEA, MAP7, MAP7D1, MAP7D2, MAP7D3, MAPK1, MAPK3, MAPRE2, MAPT, MARCKS, MARK1, MARK4, MAST2, MCF2, MDN1, MFHAS1, MICAL1, MID1IP1, MMP14, MPRIP,
MPZL2, MSN, MSRA, MSRB1, MTCL1, MTRR, MTSS1, MTSS2, MTUS1, MTUS2, MVP, MYH9, MYL2, MYLK, MYLK3, MYO15A, MYO19, MYO1A, MYO1B, MYO1C, MYO1D, MYO1E, MYO1F, MYO1G, MYO1H,
MYO5A, MYO5B, MYO5C, MYO6, MYO7A, MYO7B, MYO9B, MYOT, MYOZ1, MYOZ2, MYOZ3, NAV1, NCOA5, NDC1, NDOR1, NDRG1, NEB, NEFH, NEFM, NES, NEURL1B, NEXN, NF2, NHERF1, NINL,
NISCH, NOD2, NOL3, NOL9, NOS1, NOTCH3, NPFFR2, NPM3, NR1I2, NSMF, NTN1, NUAK1, NUDCD2, OFD1, ONECUT2, OPHN1, OVGP1, P4HB, PALLD, PARVA, PARVB, PARVG, PAWR, PCIF1, PCLO,
PDLIM1, PDLIM4, PDLIM5, PDLIM7, PDXP, PEAK1, PEAK3, PFDN5, PHIP, PHLDB2, PIK3R4, PINK1, PJA2, PKD2L1, PKN2, PKP4, PLEC, PLEKHN1, PLK1, PPL, PPP1R12A, PPP1R42, PPP1R9A, PPP1R9B, PPP2CA,
PPP2R1A, PRC1, PREPL, PRKCE, PRKCI, PSMD10, PSRC1, PTK2, PTPN7, RAC1, RAC3, RARA, RASSF1, RBM39, RELL1, RGS22, RHBG, RHOF, RHOG, RIGI, RIPK2, RIPOR2, RND1, ROCK1, ROCK2,
RUSC1, S100A12, S100A8, S100A9, SACK1D, SAMD14, SAP30BP, SAXO1, SAXO2, SCIN, SCNN1D, SDCBP, SELE, SEPTIN1, SEPTIN10, SEPTIN11, SEPTIN12, SEPTIN14, SEPTIN2, SEPTIN3, SEPTIN4, SEPTIN5, SEPTIN6, SEPTIN7, SEPTIN8,
SEPTIN9, SESTD1, SHLD2, SHMT2, SHROOM2, SHROOM3, SHROOM4, SHTN1, SIPA1L1, SKA1, SLAIN2, SLC1A6, SLC30A9, SLC4A1, SMARCA2, SMTN, SNAP25, SNCA, SNTG1, SORBS2, SOX9, SPAG6, SPAST, SPATA7, SPECC1L,
SPPL2B, SPRY2, SPTA1, SPTAN1, SPTB, SPTBN1, SRCIN1, STK38L, STOM, STOML2, STON1, STPG3, SVIL, SWAP70, SYCE1L, SYN1, SYNE2, SYNM, SYNPO, SYNPO2, SYNPO2L, TAF1A, TAF5, TAGLN2, TAGLN3,
TAOK1, TAOK2, TAX1BP3, TBCA, TBCB, TBCC, TCHH, TEC, TEKT1, TEKT2, TEKT3, TEKT4, TEKT5, TENM1, TEX35, THAP6, TLN2, TMEM250, TMEM63B, TMEM9, TNIK, TOPBP1, TPM1, TPM2, TPM3,
TPM4, TPX2, TRIOBP, TRIP6, TRMT10A, TRPC4, TSPAN5, TTC17, TTLL3, TTLL8, TUBA1A, TUBA1B, TUBA1C, TUBA3C, TUBA3D, TUBA3E, TUBA4A, TUBA8, TUBB1, TUBB2A, TUBB2B, TUBB3, TUBB4A, TUBB4B, TUBB6,
TUBB8, TUBB8B, TUBG2, TUBGCP4, TWF1, USH1G, USP10, UXT, VASP, VCL, VIL1, VILL, VIM, WAS, WASF1, WASF2, WASL, WIPF1, ZBTB35, ZBTB49, ZC3H12A, ZNF397, ZNF415, ZNF74, ZYX

Link: http://amigo.geneontology.org/amigo/term/GO:0005856
